Organism: Sus scrofa
Source: Gene Ontology annotations
Aspect: biological process
Evidence codes: IEA electronic annotation

Genes annotated directly (1):
- MGAM (maltase-glucoamylase): involved in, IEA

GO term: maltose catabolic process
The chemical reactions and pathways resulting in the breakdown of the disaccharide maltose (4-O-alpha-D-glucopyranosyl-D-glucopyranose).
Identifier: GO:0000025
Synonyms: malt sugar catabolic process; malt sugar catabolism; maltose breakdown; maltose degradation
Parent terms: is a maltose metabolic process; is a disaccharide catabolic process
